# autosomal recessive intellectual developmental disorder 7

Organism: Caenorhabditis elegans
Source: Alliance of Genome Resources disease annotations
Evidence codes: IEA electronic annotation

An autosomal recessive intellectual developmental disorder that has material basis in homozygous mutation in the TUSC3 gene on chromosome 8p22.

Associated genes (1):
- ZK686.3 (putative dolichyl-diphosphooligosaccharide--protein glycosyltransferase subunit 3): implicated via orthology, IEA based on TUSC3 (Hsa)

Identifier: DOID:0081183
Synonyms: intellectual developmental disorder 22; INTELLECTUAL DISABILITY, AUTOSOMAL RECESSIVE 7; mental retardation, autosomal recessive 22; mental retardation, autosomal recessive 7; MRT22; MRT7
Parent terms: is a autosomal recessive intellectual developmental disorder
